# fumarate transport

Organism: Rattus norvegicus
Source: Gene Ontology annotations
Aspect: biological process
Evidence codes: IBA biological aspect of ancestor; IDA direct assay; IEA electronic annotation; ISO sequence orthology; ISS sequence or structural similarity

The directed movement of fumarate into, out of or within a cell, or between cells, by means of some agent such as a transporter or pore.

Genes annotated directly (2):
- Slc13a2 (solute carrier family 13 member 2): involved in, IDA PMID:9691021; IBA; IEA; ISO
- Slc13a5 (solute carrier family 13 member 5): involved in, ISS; IBA; ISO

Identifier: GO:0015741
Parent terms: is a C4-dicarboxylate transport
